Cajal body organization
Homo sapiens, Harmonizome dataset GO Biological Process Annotations 2025

A process that is carried out at the cellular level which results in the assembly, arrangement of constituent parts, or disassembly of Cajal bodies, nuclear bodies that appear ultrastructurally as a tangle of coiled, electron-dense threads roughly 0.5 micrometers in diameter and are enriched in ribonucleoproteins, and certain general RNA polymerase II transcription factors. (Gene Ontology, GO_0030576)

Link: http://amigo.geneontology.org/amigo/term/GO:0030576
Set type: biological process
Association: gene-biological process associations from curated gene annotations
Measurement: association by literature curation

Genes (4):
- WRAP53 (WD repeat containing antisense to TP53)
- USPL1 (ubiquitin specific peptidase like 1)
- ZPR1 (ZPR1 zinc finger)
- VRK1 (VRK serine/threonine kinase 1)
